# spore wall

Organism: Schizosaccharomyces pombe
Source: Gene Ontology annotations
Aspect: cellular component
Evidence codes: EXP inferred from experiment; IEA electronic annotation

The specialized envelope lying outside the cell membrane of a spore.

Genes annotated directly (1):
- bgs4 (cell wall and secondary septum 1,6 branched 1,3-beta-glucan synthase catalytic subunit Bgs4): located in, EXP PMID:15615781; IEA

Genes annotated directly: located in, IEA (4):
- gto1 (alpha-glucosidase)
- mde10 (ADAM family peptidase Mde10)
- omt2 (4-alpha-hydroxytetrahydrobiopterin dehydratase)
- meu10 (GPI-anchored protein Meu10)

Further genes annotated to more specific terms (4):
ags1, isp3, mok14, rgf2

Identifier: GO:0031160
Synonyms: spore coat
Parent terms: is a cell wall
Child terms with annotated genes: ascospore wall (6)
